# Arp2/3 protein complex

Organism: Drosophila melanogaster
Source: Gene Ontology annotations
Aspect: cellular component
Evidence codes: IBA biological aspect of ancestor; IEA electronic annotation; ISS sequence or structural similarity; NAS non-traceable author statement; TAS traceable author statement

A stable protein complex that contains two actin-related proteins, Arp2 and Arp3, and five novel proteins (ARPC1-5), and functions in the nucleation of branched actin filaments.

Genes annotated directly (8):
- Arp2 (Actin-related protein 2): part of, NAS PMID:11854308; IBA; ISS PMID:11854308
- Arp3 (Actin-related protein 3): part of, NAS PMID:11854308; NAS PMID:15196561; IBA; ISS PMID:11854308
- Arpc1 (Actin-related protein 2/3 complex, subunit 1): part of, TAS PMID:11290306; NAS PMID:11854308; NAS PMID:15196561; IEA; 2 more
- Arpc2 (Actin-related protein 2/3 complex, subunit 2): part of, NAS PMID:11854308; IEA; IBA; ISS PMID:11854308
- Arpc3A (Actin-related protein 2/3 complex, subunit 3A): part of, NAS PMID:11854308; IEA; IBA; ISS PMID:11854308
- Arpc3B (Actin-related protein 2/3 complex, subunit 3B): part of, NAS PMID:11854308; IEA; IBA; ISS PMID:11854308
- Arpc4 (Actin-related protein 2/3 complex, subunit 4): part of, NAS PMID:11854308; IEA; IBA; ISS PMID:11854308
- Arpc5 (Actin-related protein 2/3 complex, subunit 5): part of, NAS PMID:11854308; IEA; IBA; ISS PMID:11854308

Identifier: GO:0005885
Parent terms: is a protein-containing complex; part of actin cytoskeleton
